# oxidoreductase activity, acting on the CH-NH2 group of donors

Organism: Homo sapiens
Source: Gene Ontology annotations
Aspect: molecular function
Evidence codes: IEA electronic annotation

Catalysis of an oxidation-reduction (redox) reaction in which a CH-NH2 group acts as a hydrogen or electron donor and reduces a hydrogen or electron acceptor.

Genes annotated directly (1):
- PNPO (pyridoxamine 5'-phosphate oxidase): enables, IEA

Further genes annotated to more specific terms (19):
LOXL3 ASPDH IL4I1 VCAM1 GLUD2 DAO RNLS LOXL1 MAOB AOC3 DDO LOX GLUD1 GLDC LOXL4 AOC1 MAOA AOC2 LOXL2

Identifier: GO:0016638
Parent terms: is a oxidoreductase activity
Child terms with annotated genes: D-amino-acid dehydrogenase activity (1); oxidoreductase activity, acting on the CH-NH2 group of donors, NAD or NADP as acceptor (3); oxidoreductase activity, acting on the CH-NH2 group of donors, oxygen as acceptor (16); oxidoreductase activity, acting on the CH-NH2 group of donors, disulfide as acceptor (1)
